# Oltipraz

Organism: Homo sapiens
Source: miEAA, SM2miR mature

microRNAs (3):
hsa-miR-20b-5p, hsa-miR-199a-5p, hsa-miR-20a-5p
